microRNA set: Zbtb21
Species: Mus musculus
Database: miEAA, miRTarBase mature

microRNAs (5):
mmu-miR-1192, mmu-miR-129-5p, mmu-miR-324-5p, mmu-miR-450b-5p, mmu-miR-495-3p
